Organism: Rattus norvegicus
Source: Gene Ontology annotations
Aspect: molecular function
Evidence codes: EXP inferred from experiment; IBA biological aspect of ancestor; IDA direct assay; IEA electronic annotation; ISO sequence orthology

Genes annotated directly (4):
- Vkorc1 (vitamin K epoxide reductase complex, subunit 1): contributes to, IDA PMID:15640149 | enables, EXP PMID:23772386; EXP PMID:23928358; IEA; IBA; 1 more
- Vkorc1l1 (vitamin K epoxide reductase complex subunit 1L1): enables, IDA PMID:23928358; IEA; IBA; ISO
- Prss53 (serine protease 53): enables, IEA
- AABR07039936.1: enables, IEA; IBA

GO term: vitamin-K-epoxide reductase (warfarin-sensitive) activity
Catalysis of the reaction: phylloquinol + a protein with a disulfide bond = phylloquinone + a protein with reduced L-cysteine residues.
Identifier: GO:0047057
Parent terms: is a oxidoreductase activity, acting on CH or CH2 groups, disulfide as acceptor
